Organism: Schizosaccharomyces pombe
Source: Gene Ontology annotations
Aspect: biological process
Evidence codes: IBA biological aspect of ancestor

Genes annotated directly: involved in, IBA (8):
- rod1 (arrestin/PY protein 1)
- aly1 (arrestin-related trafficking adapter)
- any1 (arrestin-related substrate adaptor Any1)
- aly2 (arrestin Aly1-like protein)
- aly3 (arrestin-related substrate adaptor Aly3)
- mug170 (arrestin family membrane adaptor Mug170)
- any2 (arrestin-related substrate adaptor Any2)
- SPOM_SPBC557.05 (arrestin, meiosis specific)

GO term: ubiquitin-dependent endocytosis
Endocytosis of a protein that requires the substrate to be modified by ubiquitination. Several plasma membrane proteins, including cell surface permeases and some receptors, are targeted for internalization by endocytosis, and are thereafter delivered to the vacuole or lysosome, where they are degraded.
Identifier: GO:0070086
Synonyms: ubiquitin-mediated endocytosis
Parent terms: is a endocytosis; is a protein transport; is a protein localization to organelle; is a establishment of protein localization to organelle
